visceral heterotaxy 5
Caenorhabditis elegans, Alliance of Genome Resources disease annotations

A visceral heterotaxy that is characterized by complete right-to-left reversal of the position of the major thoracic and abdominal organs and that has material basis in heterozygous mutation in the NODAL gene on chromosome 10q22.

Identifier: DOID:758
Synonyms: complete transposition; HTX5; laterality sequence; NODAL-RELATED CONDITION; situs inversus; situs inversus totalis
Parent terms: is a visceral heterotaxy; is a autosomal dominant disease
Evidence codes: IEA electronic annotation

Associated genes (2):
- dbl-1 (Protein dbl-1): implicated via orthology, IEA based on NODAL (Hsa)
- ref-2 (Zinc finger transcription factor ref-2): implicated via orthology, IEA based on ZIC3 (Hsa)
